Relations of Homo sapiens DRG1 in curated interaction databases, through Pathway Commons

DRG1 interacts with ABL1 (IntAct/BioGRID) [PMID 25852190]; ACAD11 (BioGRID) [PMID 35271311]; ACADSB (BioGRID) [PMID 33957083]; ACE2 (BioGRID) [PMID 36057605]; ACTA2 (BioGRID) [PMID 33961781]; ACTN1 (BioGRID) [PMID 35831314]; AHCY (IntAct) [PMID 28877994]; AIFM1 (BioGRID) [PMID 34079125]; AKAP1 (BioGRID) [PMID 34079125]; ANAPC2 (BioGRID) [PMID 34079125]; ANP32A (BioGRID) [PMID 35271311]; ASCC2 (BioGRID) [PMID 35271311]; ASXL1 (BioGRID) [PMID 36180891]; ASXL2 (BioGRID) [PMID 36180891]; ASXL3 (BioGRID) [PMID 36180891]; ATG16L1 (BioGRID) [PMID 30196744]; ATP6V1E1 (BioGRID) [PMID 35271311]; ATXN2 (BioGRID) [PMID 35271311]; AVEN (BioGRID) [PMID 35271311]; BAP1 (BioGRID) [PMID 35446349]; BARD1 (BioGRID) [PMID 22990118]; BIRC3 (BioGRID) [PMID 30948266]; BRCA1 (BioGRID) [PMID 22990118]; BRD1 (IntAct/BioGRID) [PMID 27142060, 31753913]; BRD7 (BioGRID) [PMID 30940648].
DRG1 interacts with BRIX1 (BioGRID) [PMID 35271311]; C11orf98 (BioGRID) [PMID 35271311]; C17orf75 (BioGRID) [PMID 35271311]; CALR (BioGRID) [PMID 35831314]; CAND1 (BioGRID) [PMID 26344197]; CAND2 (BioGRID) [PMID 26344197]; CAPNS1 (IntAct/BioGRID/HPRD) [PMID 16169070]; CAPZB (BioGRID) [PMID 35271311]; CCDC124 (BioGRID) [PMID 35271311]; CCDC47 (BioGRID) [PMID 35271311]; CCDC8 (BioGRID) [PMID 24711643]; CCNF (BioGRID) [PMID 36114006]; CCT6A (BioGRID) [PMID 35271311]; CDC5L (IntAct/BioGRID) [PMID 20467437]; CDK5 (IntAct/BioGRID) [PMID 27173435]; CEBPD (BioGRID) [PMID 35831314]; CFTR (IntAct) [PMID 31324722, 35156780, 36012204]; CHORDC1 (IntAct/BioGRID) [PMID 27173435]; CIT (BioGRID) [PMID 31586073]; CKMT2 (BioGRID) [PMID 35271311]; CLDN1 (IntAct/BioGRID) [PMID 21988832]; CLIP1 (BioGRID) [PMID 34079125]; CNOT3 (BioGRID) [PMID 35271311]; COIL (IntAct/BioGRID) [PMID 25416956]; COPZ1 (IntAct/BioGRID) [PMID 27173435].
DRG1 interacts with CTTN (IntAct) [PMID 28877994]; CUL3 (BioGRID) [PMID 35563538]; CUL4A (BioGRID) [PMID 32235678]; CUL7 (BioGRID) [PMID 24711643]; CXADR (BioGRID) [PMID 34079125]; CYLD (BioGRID) [PMID 27591049]; DARS1 (BioGRID) [PMID 35271311]; DCAF11 (BioGRID) [PMID 37689310]; DDRGK1 (BioGRID) [PMID 32807901]; DDX21 (BioGRID) [PMID 35271311]; DDX54 (BioGRID) [PMID 35271311]; DHFR2 (BioGRID) [PMID 34079125]; DHX30 (BioGRID) [PMID 35271311]; DHX57 (BioGRID) [PMID 35271311]; DHX9 (BioGRID) [PMID 35271311]; DIMT1 (BioGRID) [PMID 35271311]; DIS3 (IntAct/BioGRID) [PMID 27173435]; DNAJC1 (BioGRID) [PMID 33957083]; DNAJC2 (BioGRID) [PMID 33957083, 35271311]; EBNA1BP2 (BioGRID) [PMID 35271311]; EFTUD2 (BioGRID) [PMID 28515276]; EGLN3 (BioGRID) [PMID 26972000]; EIF2S1 (BioGRID) [PMID 35271311]; EIF2S2 (BioGRID) [PMID 35271311]; EIF2S3 (BioGRID) [PMID 35271311].
DRG1 interacts with EIF3A (BioGRID) [PMID 35271311]; EIF3B (BioGRID) [PMID 35271311]; EIF3C (BioGRID) [PMID 35271311]; EIF3E (BioGRID) [PMID 35271311]; EIF3G (BioGRID) [PMID 35271311]; EIF3H (BioGRID) [PMID 35271311]; EIF3I (BioGRID) [PMID 35271311]; EIF3J (BioGRID) [PMID 35271311]; EIF3K (BioGRID) [PMID 35271311]; EIF3L (BioGRID) [PMID 35271311]; EIF3M (BioGRID) [PMID 35271311]; EIF4A1 (BioGRID) [PMID 35271311]; EIF4A2 (BioGRID) [PMID 35271311]; EIF4E (BioGRID) [PMID 35271311]; EIF4G1 (BioGRID) [PMID 35271311, 35831314]; ELMO2 (BioGRID) [PMID 35271311]; ELOB (BioGRID) [PMID 33957083]; ELOC (BioGRID) [PMID 33957083]; EP300 (BioGRID) [PMID 33742100]; ERI1 (BioGRID) [PMID 35271311]; ESR1 (IntAct/BioGRID) [PMID 31527615, 33731348]; ESR2 (BioGRID) [PMID 29509190]; EXOSC10 (BioGRID) [PMID 35271311]; EXOSC2 (BioGRID) [PMID 35271311]; EXOSC3 (BioGRID) [PMID 35271311].
DRG1 interacts with EXOSC4 (BioGRID) [PMID 35271311]; EXOSC7 (BioGRID) [PMID 35271311]; EXOSC9 (BioGRID) [PMID 35271311]; EZH2 (BioGRID) [PMID 36517590]; FAM91A1 (BioGRID) [PMID 35271311]; FAU (BioGRID) [PMID 35271311]; FBXW7 (BioGRID) [PMID 33658012]; FEN1 (BioGRID) [PMID 26344197]; FKBP5 (BioGRID) [PMID 35271311]; FN1 (BioGRID) [PMID 19738201]; FTSJ1 (IntAct) [PMID 17353931]; FTSJ3 (BioGRID) [PMID 35271311]; FZR1 (BioGRID) [PMID 33306668]; G3BP2 (BioGRID) [PMID 35271311]; GLUD1 (BioGRID) [PMID 35271311]; GNL2 (BioGRID) [PMID 35271311]; GNL3 (BioGRID) [PMID 35271311]; GRB2 (BioGRID) [PMID 19380743]; GSPT1 (BioGRID) [PMID 35271311]; GTPBP4 (BioGRID) [PMID 35271311]; H1-10 (BioGRID) [PMID 35271311]; HAO1 (BioGRID) [PMID 26186194]; HDGF (BioGRID) [PMID 21907836]; HDLBP (BioGRID) [PMID 36244648]; HECW2 (BioGRID) [PMID 24163370].
DRG1 interacts with HEXIM1 (BioGRID) [PMID 29845934]; HLA-B (IntAct) [PMID 17353931]; HRAS (IntAct) [PMID 30194290]; HSPA14 (BioGRID) [PMID 33957083, 35271311]; HSPA8 (BioGRID) [PMID 32687490]; IARS1 (BioGRID) [PMID 35271311]; IFI16 (BioGRID) [PMID 31665637]; IFRD2 (BioGRID) [PMID 26344197]; IGF2BP1 (BioGRID) [PMID 35271311]; IGF2BP3 (BioGRID) [PMID 35271311]; ILF2 (BioGRID) [PMID 35271311]; ITGA4 (BioGRID) [PMID 22623428]; JUN (IntAct) [PMID 25609649]; KAT6A (BioGRID) [PMID 36180891]; KIF14 (BioGRID) [PMID 31586073]; KIF23 (BioGRID) [PMID 26344197]; KRAS (IntAct/BioGRID) [PMID 30194290]; KRT19 (BioGRID) [PMID 34079125]; KRTCAP2 (BioGRID) [PMID 35271311]; KTN1 (BioGRID) [PMID 35271311]; LAMTOR1 (BioGRID) [PMID 34079125]; LARP1 (BioGRID) [PMID 35271311, 35831314]; LARP4 (BioGRID) [PMID 35831314]; LARP7 (IntAct/BioGRID) [PMID 18281698, 29845934, 35271311]; LAS1L (BioGRID) [PMID 35271311].
DRG1 interacts with LCK (BioGRID) [PMID 34079125]; LMBR1L (BioGRID) [PMID 31073040]; LNX1 (IntAct/BioGRID) [PMID 32296183]; LRRC41 (IntAct/BioGRID) [PMID 26186194, 28514442, 33957083, 33961781]; LRRK2 (IntAct) [PMID 31046837]; LSG1 (BioGRID) [PMID 35271311]; LYAR (BioGRID) [PMID 35271311]; LYL1 (HPRD) [PMID 8649774]; MAP1B (BioGRID) [PMID 35777956]; MAPRE1 (BioGRID) [PMID 35271311]; MAPT (IntAct) [PMID 26269332, 35063084]; MARK4 (BioGRID) [PMID 35271311]; MAST3 (IntAct/BioGRID) [PMID 25852190]; MAX (BIND) [PMID 12808131]; MCC (IntAct) [PMID 17353931]; MEOX2 (BioGRID) [PMID 32296183]; MEPCE (BioGRID) [PMID 29845934, 35271311]; METAP2 (BioGRID) [PMID 35271311]; METTL14 (BioGRID) [PMID 36597993]; MKRN1 (BioGRID) [PMID 32460013]; MTDH (BioGRID) [PMID 35271311]; MTF1 (BioGRID) [PMID 28416769]; MYC (BIND/BioGRID) [PMID 12808131, 35013218]; MYLK (IntAct/BioGRID) [PMID 32707033]; NAA15 (BioGRID) [PMID 26344197].
DRG1 interacts with NAA35 (BioGRID) [PMID 35831314]; NAPA (IntAct) [PMID 28877994]; NAPG (IntAct) [PMID 28877994]; NCL (BioGRID) [PMID 35271311]; NCLN (BioGRID) [PMID 35271311]; NFX1 (BioGRID) [PMID 31059266]; NKRF (BioGRID) [PMID 35271311]; NOB1 (BioGRID) [PMID 35271311]; NOMO3 (BioGRID) [PMID 35271311]; NOP16 (BioGRID) [PMID 35271311]; NR2C2 (BioGRID) [PMID 30463901]; NRAS (IntAct) [PMID 30194290]; NTMT1 (IntAct/BioGRID) [PMID 26186194, 28514442, 33961781, 35271311]; NTRK1 (BioGRID) [PMID 25921289]; NUFIP2 (BioGRID) [PMID 35271311]; OSCP1 (IntAct/BioGRID) [PMID 28514442, 33961781]; PABPC1 (BioGRID) [PMID 35271311]; PABPC4 (BioGRID) [PMID 35271311]; PAXIP1 (BioGRID) [PMID 22990118]; PCNA (IntAct) [PMID 26030842]; PDCD4 (BioGRID) [PMID 35271311]; PES1 (BioGRID) [PMID 35271311]; PHB1 (BioGRID) [PMID 27025967]; PHC2 (IntAct/BioGRID) [PMID 21516116, 25416956]; PHF14 (BioGRID) [PMID 35271311].
DRG1 interacts with PHGDH (IntAct) [PMID 28877994]; PHKG2 (IntAct/BioGRID) [PMID 23455922, 32707033]; PKMYT1 (BioGRID) [PMID 35271311]; PLEKHA4 (BioGRID) [PMID 31091453]; PLEKHA7 (IntAct) [PMID 28877994]; POLR2C (BioGRID) [PMID 34079125]; POP1 (BioGRID) [PMID 35271311]; POP4 (BioGRID) [PMID 35271311]; PPAN (BioGRID) [PMID 35271311]; PRCC (IntAct/BioGRID) [PMID 27173435]; PRKAB2 (IntAct) [PMID 24625528]; PRKN (BioGRID) [PMID 35256949, 35509820]; PRKRA (BioGRID) [PMID 35271311]; PRPH (BioGRID) [PMID 34079125]; PRRC2A (BioGRID) [PMID 35271311]; PRRC2C (BioGRID) [PMID 35271311]; PSMA6 (BioGRID) [PMID 35831314]; PSPC1 (BioGRID) [PMID 35271311]; PTEN (BioGRID) [PMID 31685992]; PWP1 (BioGRID) [PMID 35271311]; QARS1 (BioGRID) [PMID 35271311]; RACK1 (BioGRID) [PMID 35271311]; RAF1 (IntAct/BioGRID) [PMID 36244648, 37045861]; RASA1 (IntAct/BioGRID) [PMID 31980649]; RBM28 (BioGRID) [PMID 35271311].
DRG1 interacts with RBM34 (BioGRID) [PMID 35271311]; RBM42 (BioGRID) [PMID 35271311]; RBM8A (BioGRID) [PMID 35271311]; RECQL4 (BioGRID) [PMID 29229926]; RFC5 (BioGRID) [PMID 35271311]; RIOK1 (BioGRID) [PMID 21081503]; RNF11 (BioGRID) [PMID 31985874]; RPL10 (IntAct/BioGRID) [PMID 26496610, 35271311]; RPL10A (BioGRID) [PMID 33957083, 35271311]; RPL12 (BioGRID) [PMID 35271311]; RPL13 (BioGRID) [PMID 35271311]; RPL13A (BioGRID) [PMID 35271311]; RPL14 (BioGRID) [PMID 35271311]; RPL15 (BioGRID) [PMID 35271311]; RPL17 (BioGRID) [PMID 35271311]; RPL18 (BioGRID) [PMID 33957083, 35271311]; RPL21 (BioGRID) [PMID 35271311]; RPL22 (BioGRID) [PMID 35271311]; RPL22L1 (BioGRID) [PMID 35271311]; RPL23A (BioGRID) [PMID 35271311]; RPL24 (BioGRID) [PMID 35271311]; RPL26L1 (BioGRID) [PMID 35271311]; RPL27 (BioGRID) [PMID 35271311]; RPL27A (BioGRID) [PMID 35271311]; RPL28 (BioGRID) [PMID 35271311].
DRG1 interacts with RPL3 (BioGRID) [PMID 35271311]; RPL30 (BioGRID) [PMID 35271311]; RPL31 (BioGRID) [PMID 35271311]; RPL32 (BioGRID) [PMID 35271311]; RPL34 (BioGRID) [PMID 35271311]; RPL35 (BioGRID) [PMID 35271311]; RPL35A (BioGRID) [PMID 35271311]; RPL36 (BioGRID) [PMID 35271311]; RPL37A (BioGRID) [PMID 35271311]; RPL38 (BioGRID) [PMID 35271311]; RPL39 (BioGRID) [PMID 35271311]; RPL4 (BioGRID) [PMID 33957083, 35271311]; RPL5 (BioGRID) [PMID 35271311]; RPL6 (BioGRID) [PMID 33957083, 35271311]; RPL7 (BioGRID) [PMID 33957083, 35271311]; RPL7A (BioGRID) [PMID 33957083, 35271311]; RPL8 (BioGRID) [PMID 33957083, 35271311]; RPL9 (BioGRID) [PMID 35271311]; RPL9P7 (BioGRID) [PMID 35271311]; RPL9P8 (BioGRID) [PMID 35271311]; RPLP0 (BioGRID) [PMID 33957083, 35271311]; RPLP1 (BioGRID) [PMID 35271311]; RPLP2 (BioGRID) [PMID 35271311]; RPN1 (IntAct/BioGRID) [PMID 28877994, 35271311]; RPRD1B (IntAct) [PMID 28877994].
DRG1 interacts with RPS10 (BioGRID) [PMID 35271311]; RPS11 (BioGRID) [PMID 35271311]; RPS13 (BioGRID) [PMID 35271311]; RPS14 (BioGRID) [PMID 35271311]; RPS15 (BioGRID) [PMID 35271311]; RPS15A (BioGRID) [PMID 35271311]; RPS16 (BioGRID) [PMID 35271311]; RPS17 (BioGRID) [PMID 35271311]; RPS18 (BioGRID) [PMID 35271311]; RPS19 (BioGRID) [PMID 35271311]; RPS2 (BioGRID) [PMID 35271311]; RPS20 (BioGRID) [PMID 35271311]; RPS21 (BioGRID) [PMID 35271311]; RPS23 (BioGRID) [PMID 35271311]; RPS24 (BioGRID) [PMID 35271311]; RPS25 (BioGRID) [PMID 35271311]; RPS26 (BioGRID) [PMID 35271311]; RPS27 (BioGRID) [PMID 35271311]; RPS27L (BioGRID) [PMID 35271311]; RPS28 (BioGRID) [PMID 35271311]; RPS3 (BioGRID) [PMID 35271311, 35831314]; RPS3A (BioGRID) [PMID 35271311]; RPS4X (BioGRID) [PMID 35271311]; RPS6 (BioGRID) [PMID 35271311]; RPS7 (BioGRID) [PMID 35271311].
DRG1 interacts with RPS8 (BioGRID) [PMID 35271311]; RPS9 (BioGRID) [PMID 35271311]; RPSA (IntAct/BioGRID) [PMID 28877994, 35271311]; RRBP1 (IntAct/BioGRID) [PMID 28877994, 35271311]; RRP1 (BioGRID) [PMID 35271311]; RRP15 (BioGRID) [PMID 35271311]; RRP1B (BioGRID) [PMID 35271311]; RSBN1 (BioGRID) [PMID 35271311]; RSPRY1 (IntAct) [PMID 28877994]; RWDD1 (IntAct/BioGRID/HPRD) [PMID 16189514, 25416956, 26344197, 32296183, 33957083]; SAFB (IntAct) [PMID 28877994]; SARNP (IntAct/BioGRID) [PMID 27173435]; SDAD1 (BioGRID) [PMID 35271311]; SDC4 (IntAct) [PMID 28877994]; SEC13 (IntAct) [PMID 28877994]; SEC23A (IntAct) [PMID 28877994]; SEC23B (IntAct) [PMID 28877994]; SEC24C (IntAct) [PMID 28877994]; SEC61B (BioGRID) [PMID 35271311]; SEC61G (BioGRID) [PMID 35271311]; SEH1L (IntAct) [PMID 28877994]; SEMA7A (IntAct) [PMID 28877994]; SEPHS1 (IntAct) [PMID 28877994]; SEPTIN2 (IntAct) [PMID 28877994]; SEPTIN7 (IntAct/BioGRID) [PMID 27173435, 28877994].
DRG1 interacts with SERBP1 (BioGRID) [PMID 35271311]; SERPINB12 (BioGRID) [PMID 35271311]; SERPINH1 (IntAct) [PMID 28877994]; SET (IntAct) [PMID 28877994]; SETD1A (IntAct) [PMID 28877994]; SF1 (IntAct) [PMID 28877994]; SFN (BioGRID) [PMID 17361185]; SFPQ (IntAct) [PMID 28877994]; SGF29 (IntAct) [PMID 28877994]; SGTA (IntAct) [PMID 28877994]; SH3GL1 (IntAct) [PMID 28877994]; SH3GLB1 (IntAct/BioGRID) [PMID 27173435]; SH3KBP1 (IntAct) [PMID 28877994]; SHKBP1 (IntAct) [PMID 28877994]; SIPA1L3 (IntAct) [PMID 28877994]; SIRT6 (BioGRID) [PMID 34244565]; SKIC3 (BioGRID) [PMID 35271311]; SKIL (IntAct/BioGRID) [PMID 25416956]; SLBP (IntAct) [PMID 28877994]; SMN1 (IntAct) [PMID 28877994]; SMN2 (IntAct) [PMID 28877994]; SMTN (IntAct) [PMID 28877994]; SNCA (BioGRID) [PMID 36634849]; SNRNP70 (IntAct/BioGRID) [PMID 28877994, 29802200]; SNW1 (IntAct/BioGRID) [PMID 20467437, 28877994].
DRG1 interacts with SNX9 (IntAct) [PMID 28877994]; SORBS1 (IntAct) [PMID 28877994]; SORBS2 (IntAct) [PMID 28877994]; SOSTDC1 (BioGRID) [PMID 32801337]; SPINT1 (IntAct) [PMID 28877994]; SPOP (BioGRID) [PMID 32905556]; SPTAN1 (IntAct) [PMID 28877994]; SPTBN1 (IntAct) [PMID 28877994]; SQSTM1 (IntAct/BioGRID) [PMID 28877994, 33545068, 34079125]; SRC (IntAct) [PMID 28877994]; SRP19 (BioGRID) [PMID 35271311]; SRP72 (BioGRID) [PMID 35271311]; SRPK1 (BioGRID) [PMID 35271311]; SRPK2 (IntAct/BioGRID) [PMID 23602568]; SRRM2 (IntAct) [PMID 28877994]; SRRT (IntAct) [PMID 28877994]; SSR1 (IntAct/BioGRID) [PMID 28877994, 35271311]; SSR3 (BioGRID) [PMID 35271311]; SSR4 (BioGRID) [PMID 35271311]; SSX2IP (IntAct/BioGRID) [PMID 25416956]; STAU1 (BioGRID) [PMID 23125841, 35271311]; STAU2 (BioGRID) [PMID 35271311]; STK16 (IntAct/BioGRID) [PMID 25416956]; STK4 (IntAct) [PMID 23386615]; STOML2 (IntAct) [PMID 28877994].
DRG1 interacts with STON2 (IntAct) [PMID 28877994]; SUB1 (IntAct/BioGRID) [PMID 27173435]; SWSAP1 (IntAct) [PMID 31665741]; TAF1 (BIND) [PMID 12808131]; TAL1 (IntAct/BioGRID/HPRD) [PMID 9824680]; TEFM (BioGRID) [PMID 35271311]; TEX10 (BioGRID) [PMID 35271311]; TGOLN2 (BioGRID) [PMID 35696571]; TOP2A (BioGRID) [PMID 35271311]; TP53 (IntAct/BioGRID) [PMID 34591612]; TRADD (IntAct) [PMID 30561431]; TRIM14 (BioGRID) [PMID 29053956]; TRIM31 (BioGRID) [PMID 34650049]; TRIM67 (BioGRID) [PMID 36215168]; TRMT1L (BioGRID) [PMID 35271311]; TSR1 (BioGRID) [PMID 35271311]; UBC (BioGRID) [PMID 35271311]; UBE2I (BioGRID) [PMID 17709345]; UBE2O (BioGRID) [PMID 36273042]; UFL1 (BioGRID) [PMID 32807901]; USP10 (BioGRID) [PMID 35271311]; VCAM1 (IntAct/BioGRID) [PMID 19738201, 22623428]; WDR11 (BioGRID) [PMID 35271311]; WDR18 (BioGRID) [PMID 35271311]; WDR5 (BioGRID) [PMID 33022573].
DRG1 interacts with WWOX (BioGRID) [PMID 24550385]; XPO1 (BioGRID) [PMID 26673895]; ZC3H15 (IntAct/BioGRID) [PMID 15676025, 21516116, 25416956, 26186194, 26344197, 28514442 and 4 more]; ZC3HAV1 (IntAct/BioGRID) [PMID 27173435]; ZFP1 (BioGRID) [PMID 35271311]; ZRANB1 (BioGRID) [PMID 35944360].